# apical junction complex

Organism: Homo sapiens
Source: Harmonizome dataset GO Cellular Component Annotations 2023
Set type: cellular component
Association: gene-cellular component associations from curated gene annotations
Measurement: association by literature curation

A functional unit located near the cell apex at the points of contact between epithelial cells, which in vertebrates is composed of the tight junction, the zonula adherens, and desmosomes and in some invertebrates, such as Drosophila, is composed of the subapical complex (SAC), the zonula adherens and the septate junction. Functions in the regulation of cell polarity, tissue integrity and intercellular adhesion and permeability. (Gene Ontology, GO_0043296)

Genes (107):
ACTB, ACTG1, AJM1, AMOT, AMOTL1, AMOTL2, ANK3, AOC1, APC, CAMSAP3, CCDC85C, CDH1, CDH5, CGN, CGNL1, CHAF1B, CLDN1, CLDN10, CLDN11, CLDN12, CLDN14, CLDN15, CLDN16, CLDN17, CLDN18,
CLDN19, CLDN2, CLDN20, CLDN22, CLDN23, CLDN24, CLDN25, CLDN3, CLDN4, CLDN5, CLDN6, CLDN7, CLDN8, CLDN9, CLMP, CRB1, CRB2, CRB3, CXADR, CYTH1, CYTH3, DLG1, ECT2, EPCAM, EPPK1,
F11R, FBF1, FRMD4A, FRMD4B, FRMPD2, IGSF5, JAM3, JAML, JUP, KIFC3, LOC100288814, MAGI2, MARVELD2, MARVELD3, MICALL2, MPDZ, MTDH, NECTIN2, NECTIN3, NHERF4, OCEL1, OCLN, PALS1, PARD3, PARD3B,
PARD6A, PARD6B, PATJ, PKN2, PLEKHA7, POF1B, POPDC1, RAB13, RAP2B, RAP2C, RAPGEF2, RHOA, RIGI, SAPCD2, SH3BP1, SHROOM1, SHROOM2, SHROOM3, SHROOM4, SORBS1, STRN, TBCD, TGFBR1, TJP1, TJP2,
TJP3, UBN1, USP53, VAPA, WNK3, WNK4, YBX3

Link: http://amigo.geneontology.org/amigo/term/GO:0043296
